Mythimna separata: curated Gene Ontology annotations
Source: UniProt-GOA
Evidence codes: IDA direct assay; TAS traceable author statement

growth factor activity (molecular function, GO:0008083)
- Q27913 (Growth-blocking peptide, long form): enables, IDA PMID:9753606

hemocyte migration (biological process, GO:0035099)
- Q27913: involved in, IDA PMID:12182821

regulation of synaptic transmission, dopaminergic (biological process, GO:0032225)
- Q27913: involved in, TAS PMID:10928276
